Organism: Homo sapiens
Source: ChEA3 tissue library, adipose
Content: genes co-expressed with the factor in samples of this tissue

Co-expressed genes (300):
SLC25A21, AC013474.4, ZNF16, MAP1LC3B2, RNASE10, ZNF763, AFG2B, SRGAP2D, SCML4, VWA5B1, RP11-408P14.1, GTF2IP7, EZH2, C11orf71, TRPM6, TRIM68, MPLKIP, INO80B, DNAJC14, DZIP1L, BAIAP3, TMEM185A, RP11-77H9.1, MTATP8P2, COQ10A,
TBXA2R, LTC4S, DRG2, RCN1P2, IL23A, RGN, FAM131A, AFG3L1P, INSIG2, RGL3, ANKS4B, DGKQ, SEC22A, SNX7, TMEM179B, TSLIG3C, GRIA4, BOLA3, CTTNBP2, FGD3, MALSU1, CIPC, SLC25A18, IQCN, MESD,
SEC22C, SEMA6C, CCDC162P, MRPL49, ZNF423, PPP1R16B, ZNG1C, NT5C3B, OSTF1, ADH1C, RNASEH2C, SRD5A3, BACC1, PPARD, BACE2, CAMK2G, CC2D1A, MTCO2P12, C3orf62, ZNF469, AKIRIN1, LRRN3, FZD5, ERBB3, MMP25,
ZNF383, OTUB1, DENND10, VWA8, DACT3, ZNF761, LLPH, CEP192, KIAA0319L, UBE3B, ADAP2, DTWD1, CFAP97, COG3, MRPS7, VSIG4, FAM3A, TMX1, SGPL1, GOLT1B, ZER1, ARHGEF10L, GNPTAB, MACC1, H2AC25,
GINM1, RNF103, AC006509.7, CXCL16, FBXO9, RUFY3, THOC2, EMC4, PNPLA6, RHOXF2B, RSPRY1, ITGAM, TLCD4, FXR2, PDP2, ZNF219, NPC1, RBPJ, C5orf24, N4BP1, LRCH3, LCMT2, RBBP7, MOB3A, BCL2L13,
RABEP1, ATP5MC3, TMEM64, DDX52, RASGRP3, CORO1A, SMC4, RTF2, MIGA1, SMC1A, PRR5, FER, AGL, MAPK9, PPIG, UROS, CASKIN2, RAPGEF2, RP11-701H24.9, AKT3, PSMD1, TMEM107, PDXDC1, EP400, PLEKHA1,
PLEKHM2, RPS3, PISD, EMC3, DCUN1D1, SEPTIN10, CIC, SNHG32, SLCO2B1, BIN1, ZFHX3, SUPT6H, RBBP4, PPP3CB, SH3BP2, HK1, MARCHF7, UBE2G2, OLFML2A, CCAR1, ITPK1, ZMYM2, SREK1, RABGGTB, GIMAP4,
H2BC21, PRPF8, HNRNPUL2-BSCL2, CTD-2526L21.2, RP11-24P24.1, RP11-196D18.2, CDY1B, DEFB133, USP9YP34, RP11-421E17.4, AC087499.8, PRELID3BP2, ROBO2P1, YRDCP3, OOSP1P1, OR5H5P, VN1R36P, RPS15AP34, DNM1P48, RP11-643A5.1, RP13-359K18.1, RP11-45H22.2, AC137527.2, RPS28P8, RP11-1J4.1,
CTC-461H2.3, FAM197Y1P, OR1M4P, RP11-82O2.2, AC053503.2, RP11-161P17.2, RP4-608O15.4, AC136896.2, RP11-365P13.6, NENFP3, RP13-577H12.3, AARS1P1, ABC8-43014700C16.1, AC005042.1, AC006335.10, AC006499.9, AC007322.3, AC007322.5, AC007742.3, AC008622.1, AC009121.1, LINC03052, AC010086.5, AC010141.8, AC010154.2,
AC010518.3, AC011380.1, AC012363.1, AC016734.1, AC017019.1, AC018902.1, AC022210.1, AC026449.1, AC055866.1, AC063956.1, AC063956.2, AC069157.1, AC069499.1, AC073130.2, AC087651.1, AC091304.1, AC097463.2, AC098784.1, AC104581.1, AC105009.1, AC126407.1, AC127391.3, AF196972.10, AL049872.1, AL133475.1,
AL135842.1, AL138751.1, AL158839.1, AL162426.1, AL356135.1, AP000350.7, AP001506.1, AP001888.1, BTG4P1, CDY12P, CDY13P, CDY15P, CDY19P, CDY8P, CH17-184J24.2, CH17-184J24.3, CH17-184J24.4, CH17-184J24.5, CH17-220P3.1, CH17-220P3.2, CH17-220P3.3, CH17-223I5.1, CH17-223I5.7, CLUHP2, COX6CP8,
CR759815.1, CR847794.1, CT476828.1, CT476828.10, CT476828.12, CT476828.13, CT476828.14, CT476828.15, CT476828.16, CT476828.17, CT476828.18, CT476828.19, CT476828.2, CT476828.23, CT476828.24, CT476828.25, CT476828.3, CT476828.4, CT476828.6, CT476828.7, CT476828.8, CT476828.9, CT47A10, CT47A2, CT47A3

Transcription factor: ZIK1 (zinc finger protein interacting with K protein 1)
